Organism: Mus musculus
Source: PANTHER Pathway, Enrichment Map gene sets
Note: members projected from human orthologs

Genes (60):
- Mylk2 (myosin, light polypeptide kinase 2, skeletal muscle)
- Tubb3 (tubulin, beta 3 class III)
- Stmn1 (stathmin 1)
- Acta2 (actin alpha 2, smooth muscle, aorta)
- Acta1 (actin alpha 1, skeletal muscle)
- Cfl1 (cofilin 1, non-muscle)
- Rhoc (ras homolog family member C)
- Actbl2 (actin, beta-like 2)
- Tubb2a (tubulin, beta 2A class IIA)
- Tubb2b (tubulin, beta 2B class IIB)
- Myo3b (myosin IIIB)
- Wasl (WASP like actin nucleation promoting factor)
- Limk1 (LIM domain kinase 1)
- Pfn2 (profilin 2)
- Myh9 (myosin, heavy polypeptide 9, non-muscle)
- Tubb6 (tubulin, beta 6 class V)
- Pfn1 (profilin 1)
- Pak2 (p21 (RAC1) activated kinase 2)
- Pak5 (p21 (RAC1) activated kinase 5)
- Diaph2 (diaphanous related formin 2)
- Tubb4b (tubulin, beta 4B class IVB)
- Actc1 (actin, alpha, cardiac muscle 1)
- Arpc1b (actin related protein 2/3 complex, subunit 1B)
- Arpc4 (actin related protein 2/3 complex, subunit 4)
- Myh11 (myosin, heavy polypeptide 11, smooth muscle)
- Tubb5 (tubulin, beta 5 class I)
- Myh14 (myosin, heavy polypeptide 14)
- Pak4 (p21 (RAC1) activated kinase 4)
- Myh10 (myosin, heavy polypeptide 10, non-muscle)
- Rhou (ras homolog family member U)
- Rac2 (Rac family small GTPase 2)
- Tubb1 (tubulin, beta 1 class VI)
- Pak6 (p21 (RAC1) activated kinase 6)
- Myh2 (myosin, heavy polypeptide 2, skeletal muscle, adult)
- Rac1 (Rac family small GTPase 1)
- Arpc5 (actin related protein 2/3 complex, subunit 5)
- Myo3a (myosin IIIA)
- Pak1 (p21 (RAC1) activated kinase 1)
- Myh3 (myosin, heavy polypeptide 3, skeletal muscle, embryonic)
- Arpc2 (actin related protein 2/3 complex, subunit 2)
- Myh7 (myosin, heavy polypeptide 7, cardiac muscle, beta)
- Arpc3 (actin related protein 2/3 complex, subunit 3)
- Myh1 (myosin, heavy polypeptide 1, skeletal muscle, adult)
- Cfl2 (cofilin 2, muscle)
- Actg1 (actin, gamma, cytoplasmic 1)
- Myh4 (myosin, heavy polypeptide 4, skeletal muscle)
- Myh6 (myosin, heavy polypeptide 6, cardiac muscle, alpha)
- Pak3 (p21 (RAC1) activated kinase 3)
- Pfn3 (profilin 3)
- Arpc1a (actin related protein 2/3 complex, subunit 1A)
- Rock2 (Rho-associated coiled-coil containing protein kinase 2)
- Diaph1 (diaphanous related formin 1)
- Rock1 (Rho-associated coiled-coil containing protein kinase 1)
- Mylk (myosin, light polypeptide kinase)
- Myh8 (myosin, heavy polypeptide 8, skeletal muscle, perinatal)
- Stmn4 (stathmin-like 4)
- Mylk3 (myosin light chain kinase 3)
- Myh13 (myosin, heavy polypeptide 13, skeletal muscle)
- Tubb4a (tubulin, beta 4A class IVA)
- Actb (actin, beta)

Pathway: Cytoskeletal regulation by Rho GTPase
Identifier: P00016
